# metal-dependent deubiquitinase activity (GO:0140492)

Organism: Mus musculus
Source: miEAA, GO Annotations indirect mature

microRNAs (7):
mmu-miR-136-5p, mmu-miR-216a-5p, mmu-miR-26a-5p, mmu-miR-3110-5p, mmu-miR-3473c, mmu-miR-425-5p, mmu-miR-5125
